# inner plaque of spindle pole body

Organism: Saccharomyces cerevisiae S288C
Source: Gene Ontology annotations
Aspect: cellular component
Evidence codes: IDA direct assay

One of three laminate structures that form the spindle pole body; the inner plaque is in the nucleus.

Genes annotated directly (4):
- SPC110 (Spc110p): located in, IDA PMID:28331072; IDA PMID:9215630
- SPC97 (gamma-tubulin-complex subunit SPC97): located in, IDA PMID:9130700; IDA PMID:9215630
- SPC98 (Spc98p): located in, IDA PMID:9215630
- TUB4 (gamma-tubulin): located in, IDA PMID:9215630

Identifier: GO:0005822
Parent terms: is a cellular anatomical structure; part of spindle pole body
